Organism: Xenopus laevis
Source: Alliance of Genome Resources disease annotations
Evidence codes: IEA electronic annotation

Associated genes (2):
- eif2ak3.S (eukaryotic translation initiation factor 2 alpha kinase 3 S homeolog): implicated via orthology, IEA based on EIF2AK3 (Hsa)
- eif2ak3.L (eukaryotic translation initiation factor 2 alpha kinase 3 L homeolog): implicated via orthology, IEA based on EIF2AK3 (Hsa)

Disease: Wolcott-Rallison syndrome
A syndrome that is characterized by permanent neonatal diabetes mellitus with multiple epiphyseal dysplasia, osteoporosis, growth retardation and frequently hepatic and renal dysfunction that has material basis in homozygous mutation in the eukaryotic translation initiation factor 2 alpha kinase 3 (EIF2AK3) gene on chromosome 2p11.2.
Identifier: DOID:0090060
Synonyms: EIF2AK3-related condition; IDDM-MED syndrome; multiple epiphyseal dysplasia with early-onset diabetes mellitus; Wolcott-Rallison dysplasia
Parent terms: is a autosomal recessive disease; is a syndrome; is a osteochondrodysplasia; is a type 1 diabetes mellitus
